# hypertrophic cardiomyopathy 15

Organism: Homo sapiens
Source: Rat Genome Database disease ontology annotations
Evidence codes: EXP inferred from experiment; IAGP association of genotype and phenotype

A familial hypertrophic cardiomyopathy that has material basis in heterozygous mutation in the vinculin gene (VCL) on chromosome 10q22.

Genes annotated directly (1):
- VCL (vinculin): EXP from CTD; IAGP from ClinVar; IAGP from OMIM; 9 more

Identifier: DOID:0110321
Synonyms: cardiomyopathy familial hypertrophic 15; CMH15
Parent terms: is a familial hypertrophic cardiomyopathy
